CD37
Homo sapiens, Harmonizome dataset Pathway Commons Protein-Protein Interactions

CD37 molecule. The protein encoded by this gene is a member of the transmembrane 4 superfamily, also known as the tetraspanin family. Most of these members are cell-surface proteins that are characterized by the presence of four hydrophobic domains. The proteins mediate signal transduction events that play a role in the regulation of cell development, activation, growth and motility. This encoded protein is a cell surface glycoprotein that is known to complex with integrins and other transmembrane 4 superfamily proteins. It may play a role in T-cell-B-cell interactions. Alternate splicing results in multiple transcript variants encoding different isoforms. [provided by RefSeq, Jul 2008] (NCBI Entrez Gene Database, 951)

Link: http://www.ncbi.nlm.nih.gov/gene/951
Set type: interacting protein
Association: protein-protein associations from low-throughput or high-throughput protein-protein interaction data
Measurement: association by data aggregation

Genes (6):
PIK3CD, KARS1, PIK3CG, SYK, PTPN6, LYN
